# ABarpa

Organism: Caenorhabditis elegans
Source: WormBase anatomy annotations

embryonic cell

Genes expressed here (23):
- ceh-16 (Homeobox protein engrailed-like ceh-16): WBPaper00024903
- ceh-43 (Homeobox domain-containing protein;Homeobox protein ceh-43): WBPaper00004947
- cnd-1 (Neurogenic differentiation factor 1): WBPaper00004409; WBPaper00031983
- egl-18 (Putative transcription factor egl-18): WBPaper00004833
- elt-6 (Transcription factor elt-6): WBPaper00004833
- glp-1 (glp-1/Notch intracellular domain): WBPaper00001941
- hcp-3 (Histone H3-like centromeric protein hcp-3): uncertain, WBPaper00005281
- inx-3 (Innexin-3): WBPaper00005835
- mes-3 (Polycomb protein mes-3): WBPaper00005019
- mrg-1 (Mortality factor related protein 1): WBPaper00028985
- nhr-2 (Nuclear hormone receptor family member nhr-2): WBPaper00002779
- plp-1 (Transcriptional activator plp-1): WBPaper00032400
- ref-1 (Regulator of fusion ref-1): WBPaper00027000
- scc-1 (Sister chromatid cohesion protein 1): WBPaper00005937
- sdz-33 (F-box associated domain-containing protein sdz-33): WBPaper00024645
- sdz-36 (SKN-1 Dependent Zygotic transcript): WBPaper00024645
- sdz-4 (F-box domain-containing protein): WBPaper00024645
- sun-1 (Sun domain-containing protein 1): WBPaper00006526
- tbx-37 (T-box protein 37): WBPaper00013403
- tbx-38 (T-box protein 38): WBPaper00013403
- tbx-8 (T-box transcription factor tbx-8): WBPaper00006477
- tbx-9 (T-box transcription factor tbx-9): WBPaper00006477
- unc-40 (Netrin receptor unc-40): WBPaper00002571

Identifier: WBbt:0006008
Parent terms: is a embryonic cell
